Organism: Danio rerio
Source: FishEnrichr library KEGG 2019
Set type: genes taking part in a curated pathway

Genes (157):
aaas, acin1a, acin1b, alyref, casc3, clns1a, cyfip1, cyfip2, ddx20, ddx39b, eef1a1a, eef1a1b, eef1a1l1, eef1a1l2, eef1a2, eif1axb, eif1b, eif2b1, eif2b2, eif2b3, eif2b4, eif2b5, eif2s1b, eif2s2, eif2s3,
eif3a, eif3ba, eif3c, eif3d, eif3ea, eif3eb, eif3f, eif3g, eif3ha, eif3hb, eif3i, eif3ja, eif3jb, eif4a1a, eif4a1b, eif4a2, eif4a3, eif4ba, eif4bb, eif4e1c, eif4e2, eif4e2rs1, eif4ea, eif4ebp1, eif4ebp2,
eif4ebp3, eif4ebp3l, eif4g1a, eif4g2b, eif4g3b, eif5, eif5b, elac1, elac2, fmr1, fxr1, fxr2, gemin2, gemin4, gemin5, gemin6, gemin7, gemin8, kpnb1, magoh, ncbp2, ndc1, nmd3, nup107, nup133,
nup153, nup155, nup160, nup188, nup205, nup210, nup214, nup35, nup37, nup42, nup43, nup50, nup54, nup58, nup62l, nup85, nup88, nup93, nup98, nxf1a, nxf1b, nxt2, pabpc1a, pabpc1b, pabpc1l,
pabpc4, paip1, phax, pnn, pom121, pop1, pop4, pop5, pop7, prmt5, pym1, rae1, ran, ranbp2, rangap1a, rbm8a, rnps1, rpp14, rpp21, rpp25a, rpp25b, rpp25l, rpp30, rpp38, rpp40,
sap18, sec13, seh1l, senp2, smn1, snupn, srrm1, strap, sumo1, sumo2b, sumo3a, sumo3b, tacc3, tgs1, thoc1, thoc2, thoc3, thoc5, thoc6, thoc7, tprb, trnt1, ube2ia, ube2ib, upf1,
upf2, upf3a, upf3b, xpo1a, xpo1b, xpo5, xpot

Gene list: RNA transport
